Organism: Homo sapiens
Source: Harmonizome dataset GeneRIF Biological Term Annotations
Set type: biological term
Association: gene-biological term associations from literature-supported statements describing functions of genes
Measurement: association by literature curation

Genes (23):
- AHR (aryl hydrocarbon receptor)
- ALDH2 (aldehyde dehydrogenase 2 family member)
- CD38 (CD38 molecule)
- CDK4 (cyclin dependent kinase 4)
- CHMP4B (charged multivesicular body protein 4B)
- CYP2A6 (cytochrome P450 family 2 subfamily A member 6)
- FBXW7 (F-box and WD repeat domain containing 7)
- GSTM1 (glutathione S-transferase mu 1)
- GSTP1 (glutathione S-transferase pi 1)
- GSTT1 (glutathione S-transferase theta 1)
- H2AX (H2A.X variant histone)
- MTRR (5-methyltetrahydrofolate-homocysteine methyltransferase reductase)
- NAT2 (N-acetyltransferase 2)
- NEWENTRY
- NQO1 (NAD(P)H quinone dehydrogenase 1)
- OGG1 (8-oxoguanine DNA glycosylase)
- PPP6C (protein phosphatase 6 catalytic subunit)
- RB1 (RB transcriptional corepressor 1)
- TK1 (thymidine kinase 1)
- TP53 (tumor protein p53)
- TP53BP1 (tumor protein p53 binding protein 1)
- XRCC1 (X-ray repair cross complementing 1)
- XRCC3 (X-ray repair cross complementing 3)

Gene list: micronuclei
